# RBFOX2 (RNA binding fox-1 homolog 2) (part 6 of 6)

Organism: Homo sapiens
Source: GTRD 20.06
Method: at least one ChIP-seq meta-cluster of the factor in the promoter, -1000 to +100 bp from the transcription start site

Bound genes, continued:
ABCA7, ENSG00000249819, SSNA1, ENSG00000203321, PARGP1, SCIRT, UQCRFS1-DT, ZNHIT6, HBEGF, CD74, DACH1, SCLT1, ENSG00000280717, PIGO-AS1, SMPD2, MRPL2, RNPEP, SSTR3, GFOD1, H2AC7, CCDC148, AC019254.1, ENSG00000273184, ASGR1, TNS1,
ARFGAP2, ANP32A, PPEF1, FOXQ1, IMPACT, TSLP, EMC2, COL27A1, MCM3AP-AS1, TRMT112, MRPL28, CEBPA-DT, CPQ, TFAM, COQ10A, FECH, PROC, LINC03015, ENSG00000253483, FBXL18, ENSG00000272645, EPS15L1, MIR6752, ELOVL6, COL6A2,
ZNF595, KLHL24, CDC25C, QPCTL, TMEM86A, XRRA1, ZBTB48, GJC2, MEI1, PRSS16, TMEM131L, AMZ2P1, BCAS3, TBC1D9, LINC01767, TTPA, MIR1229, PMS2P4, SCARNA13, PIK3CA-DT, ENSG00000254732, RASL10B, RNA5SP155, SNORD111, SLC23A3,
RN7SK, HACD1, PRICKLE3, TMEM41A, NT5DC2, MMRN2, ZNF428, PPARA, CAV2, C4A, THOC3, GMIP, GNL3, HAUS7, ENSG00000232504, LEMD1, AAR2, PPP5D1P, TRAIP, CNIH3, ENSG00000273998, GAS2, MIR6726, SUMO1, DFFB,
ENSG00000255585, TRIAP1, SLC6A9, GALNT2, ACTR1B, AC078852.1, KDM8, PRAG1, TYK2, MIR4498, ATP6V0E1, AC093503.2, PTPN9, RSPRY1, CDC42BPA, APOLD1, ENSG00000241026, ZNF706, TYW3, PQBP1, SLC25A23, LRRC23, TNFAIP1, OTUD7A, FBH1,
IQSEC2, ENSG00000272662, EHMT2, DENND11, AC011498.2, STOML2, THAP10, LOC105376060, TMX1, ARL6IP4, RNY3, CAMLG, POLR3A, DNTTIP2, ABLIM1, FBXO30, FBXO15, LINC01126, CDK11A, PSPC1, CITED1, ENSG00000268660, ENSG00000272172, AC027031.2, ENSG00000218617,
ENSG00000279609, MYL12A, IER2, AFF4-DT, PDP2, ERLN, SPECC1L-ADORA2A, ILKAP, AL592166.1, OXSM, AC002553.2, MYL11, NOVA1, ENSG00000230910, AC145207.6, RETREG3, POLR2G, BAIAP2L1, U2AF2, ZNF195, NTAN1, HGS, ENSG00000270024, ENSG00000215237, MRPL53P1,
CTC1, ATXN2L, LOC100996437, ANXA2, ATG5, HERC6, ADIPOR1, ANKRD33BP1, PHF3, AQR, PRPF19, MIR4754, MTIF2, HTD2, TENT2, ABCB8, SYBU, DOK6, ZNF461, ENSG00000227262, SCAF1, MTFR1L, ISM2, CHURC1, PCYT1A,
CEP83, KIAA1191, CNOT1, BCORL1, DCUN1D2, CBX6, INKA1, ENSG00000267144, KIAA1671, VASN, ZNF138, SPATA1, CHKB, USP32, RNU2-37P, HTT-AS, TBC1D25, RRAGC, ZNF714, CTCFL, SLC30A3, EMD, PTS, AP001062.3, CFAP141,
MITF, COLGALT1, SLC43A1, IGSF9, ENSG00000249898, TGFBRAP1, ZBTB25, LCP2, PLRG1, ENSG00000213560, PARN, L3MBTL2, ZNF646, ENSG00000269304, ANKRD52, ATP23, AC010913.1, GSEC, TSPY26P, STRIP2, ITGA7, MIR339, LRP4-AS1, MPP2, TRIM5,
ENSG00000268133, HOXD8, PPP1R26, GEMIN5, AC008753.2, CSTPP1, KIF15, MNMIP1, ECHS1, ZNRD2, RPS27AP4, WASL-DT, GPD1, CDYL-AS1, AL139424.1, AC245052.1, FMR1-AS1, MTHFS, ACYP2, SRGAP2B, MIR301B, ZNF671, ENSG00000272762, SPATA20, EFNA3,
ENSG00000267699, RNA5SP383, RBBP6, DCDC2B, MATK, PSMD11, SYNJ2BP-COX16, RPTOR, MTCL2, AVEN, ENSG00000259164, TLX2, CEP68, ENSG00000267395, SUCLA2, RITA1, BORA, ENSG00000274269, C16orf95, MATN1, ZFAND6, AL138966.2, SP110, UBXN7, C21orf58,
CLIC5, EPCIP-AS1, PIWIL4, DIAPH3, PRODH2, POLR2J, TIMM8A, BLM, ENSG00000275437, GTF3C6, AP3B1, APCDD1, RCN3, PIM1, SFT2D1, KCNAB2, CADM4, RB1-DT, LRRC63, AL049597.2, ANKRD50, GPT2, ENSG00000271335, COL4A2, ENSG00000268083,
LINC02739, NEK2-DT, ENSG00000255439, CDC42EP1, ENSG00000268434, TMEM179B, AC008840.1, AC004895.1, C4B, RNFT1-DT, LINC01815, VPS37D, AHSA2P, LINC01124, PSPH, ENSG00000280426, SNORD24, NXT2, WDR20, ENSG00000280057, ENSG00000261549, SECISBP2L, MIXL1, ZNF233, VAC14,
ZNF776, SNRK, ENSG00000237494, MIR193A, RPUSD2, DENND2C, RTN4IP1, AKAP10, LAPTM4B, GPSM1, UAP1, RAB13, MIR4513, ENSG00000228702, DUSP11, KIF17, PDK4, LRMDA, IQUB, IRF2BP1, SPNS1, COQ4, ENSG00000283563, NUDT19P5, CSTB,
LINC00479, UBAP2, MIR1284, ZFP37, SNORA18, MAD2L1BP, SEPTIN2, FAM47E, KYAT3, KITLG, CASTOR1, MDH1B, POGLUT2, ZNF235, RPL3L, DVL1, AC018558.2, LINC01569, PRMT5, GPR157, ABHD2, RFESD, AL117332.1, LINC01852, RMDN2,
UGT2A3, TRIM58, BISPR, SDC1, CDC16, AL158835.2, NME1-NME2, PDPR2P, MIR4458HG, LINC00964, AC138028.6, PHC1, HACE1, NIBAN3, A1BG, FAM131B-AS2, ALKAL2, NQO2-AS1, HIST2H2AA4, TRIM3, ANKRD36B, PDE4C, AC007405.3, CLSTN1, ENSG00000267282,
ACSS2, UBXN6, WDR5, WAC, KRT18, CHGB, RC3H1-DT, ZYX, DDX11, ZFYVE9, WDR26, DAP, ENSG00000228327, CCDC38, ATP8A1, ENSG00000279172, HACD3, ST6GALNAC6, CDPF1, EFNB2, TDRKH-AS1, MEPCE, NBR2, YEATS2, CDC6,
FRMD6, CASD1, DPH1, RPL7L1, PTAR1, MAGEC2, ELMOD1, PDE6D, MAJIN, ENSG00000259848, EXT1, SRRM5, ROCK1, PSMF1, SLC1A5, SMYD5, ATP9B, LINC00652, ZNF317, METTL14, MIR3681HG, GPR107, RNF130, TTC21B, BRWD3,
SRGAP3, P4HTM, PRKCB, SPCS2, C10orf95-AS1, ENSG00000230310, SMPD4, HAGLR, MIR3195, ZNF23, BAX, S100PBP, AQP10, CRTAP, EARS2, YPEL5, SLC25A3, RMP64, AL137784.2, ENSG00000267120, ALG14, ENSG00000230832, NUDCD3, GEN1, ENSG00000239523,
ENSG00000264300, ENSG00000272384, STX5-DT, FAM3B, ENSG00000257390, LINC03014, SNORD73A, FNIP2, AL356652.1, TMEM14B, UBASH3A, SRPRA, METAP2, ENSG00000275948, AC008115.3, KHDC1-AS1, HNRNPUL1, ADGRE2, EOLA1, EBAG9, DPYSL2, NREP, NEDD8, IGSF23, CYTH3,
NPAS1, MRNIP-DT, MIR6729, NUTM1, RPS16P1, NHP2, WDR89, POLG, NRBF2, PYROXD2, ZNF526, OTOP2, LIF, ACTL6A, ENSG00000198948, VMA12, AGAP2, ZNF10, ENSG00000279792, ENSG00000228144, ZNF264, MEIS2, EAPP, LYSMD1, DDB1,
LRRC71, AC009495.3, RSAD1, RELB, SLC38A10, OLFML2B, LONRF3, NMB, RMI1, SPECC1-DT, SPATA33, ENSG00000279140, HARS2, MIMT1, CCNDBP1, NOTCH2NLA, ENSG00000267519, THAP11, ENSG00000228624, ENSG00000283151, ROBO2, MORN4, TMEM14A, LINC02377, CEP112,
TFEB, PTPRG, AC137630.3, PRSS21, RB1CC1, HECA, CDRT15P3, AC091133.1, FXYD4, RHPN2, PRKCD, RAET1K, CHEK1, DUSP14, SLC46A2, TC2N, TCAF2, ENSG00000262294, SFT2D2, LRCH3, TMEM80, TTC28, ALAD, ZNF823, EDEM2,
FAM21EP, AC051619.8, GALNT12, DEPDC1, C11orf71, XIAP, ZNF226, MNT, COL18A1-AS2, ADAP2, DBP, GLRX2, DBIL5P, TINF2, ISOC2, ERCC5, RP9P, RAB4A-AS1, RNA5SP243, FBXO21, EPM2A-DT, DUSP3, CEP120, FOXM1, ATXN10,
KICS2, AC092807.3, RN7SL521P, IHH, PELP1-DT, FERRY3, PIP5K1B, EGR4, CCDC32, GMEB2, CFAP52, PAGR1, LMNA, RNVU1-14, ENSG00000229715, MRPL46, LDLR, NF2, ARSD, PHLDB1, NDE1, GATA1, AVL9, PYY, EXOSC7,
CAPN14, AC008572.1, ENSG00000260892, STX5, ZRANB2, STKLD1, PLEKHF2, LOC101929609, REL, TRIM71, MOB3A, ACAD8, CCDC97, ZNF772, ANGPTL4, AC104123.1, AL354811.1, FGD4, RPL22L1, FOXRED1, ENSG00000274471, LTBR, TRIM29, ACOT9, RNF8,
TAMM41, SNORD63B, ACOX2, BAIAP2, WHAMM, COPS5, ECI1, LYRM2, LENEP, MARVELD3, ENSG00000236617, ENSG00000259353, TRMT5, DNAJB6, CD164, SNORD54, ASZ1, BTBD2, HPX, KIF3A, MIR4740, ASGR2, AC010542.4, NPW, ACADS,
NFU1, CD109, ATXN1, MOK, MTOR, GNG5, PPM1G, JOSD1, MRPS10, MIR125A, HEBP2, ARAP3, PPP1R35-AS1, TMEM98, SCMH1-DT, AHSG, ARMC1, GADD45A, ZNF580, TMEM30A-DT, AIFM3, ENSG00000188185, AL390860.1, PTPN23-DT, GLMN,
AP000936.1, AL392046.1, ENSG00000280734, ART5, PLD3, ABCC10, FAM180B, CAV1, RBM12B-AS1, DBNDD1, AC134349.1, PRDM16, LOC124903567, LMO7-AS1, CD37, SOCS7, CKS1B, NARF, EXTL3, ENSG00000263063, TMLHE, ENSG00000272921, GXYLT2, ZNF609, ENSG00000229703,
MTMR1, ELN-AS1, PFDN4, DARS1, ZDHHC2, FAM117A, POLR2M, RGS3, FNTA, CRTC3-AS1, TGFBR1, ENSG00000277511, COL9A2, ACTN3, SERPINF2, ENSG00000226933, CATSPER1, MIR762, CRYL1, ENSG00000267737, RHOQ, VIRMA-DT, DZANK1, IMMT, HBE1,
MIR4435-2HG, CHCHD1, TMEM109-DT, MIR4757, PDXDC2P, AC022916.1, ELOVL2, TRMT10B, LINC03100, PLEKHA6, APOOL, NPHP3-ACAD11, ENSG00000238058, LRRC1, GPATCH4, RAD54L, AC087239.1, ITGB1BP2, SERAC1, BSDC1, ASIC3, AC092117.1, RAD21-AS1, TRIP13, PNKP,
AL512380.2, PPIC, NDUFAF5, MIR3128, COX10, ENSG00000248503, GSTM4, CDC7, MICU3, HCLS1, RP2, RPS21-DT, MT-TP, MOSMO, PDPR, PIGM, ENSG00000279708, ENSG00000240875, CA9, DIS3L, KRAS, BOD1L1, SLC17A7, CA8, ENSG00000214265,
CPZ, LINC00667, VAV1, CD58, RNF169, ANKFY1, NOC4L, CALD1, MAP1B, AC011445.2, MIR34AHG, DOP1A, ANKRD20A5P, TNS3, FKBP8, CTRL, ENSG00000233902, EMP3, S100A6, MMP19, C2CD3, MIR1226, NAPSA, NFKBIB, LINC01128,
PDIA6, AC120024.1, ADA, DNA2, FXYD5, GTF2A1-AS1, PPM1H, TMCO6, AC015871.4, CDON, MRPL20-AS1, RPL35, ATF6-DT, MAP3K14, THPO, EVA1C, BX539320.1, PFN1, ZFP36, NSUN5, CAPN15, NT5C2, PHLDA1, ACRBP, XKR8,
ETV3, ENSG00000265008, SURF1, DYNLL1, VPS53, GRIP1, DHX35, FBXL17, CHERP, TSR1, UBE2E2-DT, DLX2-DT, TPM2, NPNT, GNE, DYRK4, VTRNA1-1, ILF3, ADH4, YPEL1, ENSG00000267598, ANO10, ABCG4, ENSG00000260657, PTPN21,
EMC1, KCNJ2-AS1, MBTD1, AP001469.1, NAB1, RBM3, FAM111A-DT, ADGRG6, SMIM10L2B, GRAMD1C, DNAJC9, ENSG00000249743, COX6B1, ATP8B1, ENSG00000224311, AL356414.1, ELAVL1, RHCE, FGFR4, MSC-AS1, SNORD26, MIR219B, ENSG00000259867, NPHP4, TMX2-CTNND1,
AC005523.1, KLHL42, LCA5, TP53INP2, RRP15, ACSS1, PIGU, SLC17A5, PAG1, SKP1, ELOF1, SLC6A12, ALDOA, ENSG00000225727, ZBTB20, AC136475.4, PRKAR1B, SLC12A8, CYB5B, KAT6B, ZDHHC22, ENSG00000246560, ENKUR, USP8, FIGN,
AC002310.2, EIF2AK2, STK31, TAF1D, ESPN, LINC01194, LDHB, ENSG00000249085, BPNT2, PCAT7, GFUS, CREBBP, SH2D3A, GPR83, HMG20A, ENSG00000249249, BX255925.1, SNORA31B, ITGA5, SOCS2, TRMT44, KCNH8, SLC26A1, CAMTA1, NOCT,
HTT, HSPA14, AC091133.3, HDGF, ZNF7, CPLANE1, BCL9L, PPIP5K2, ENSG00000272693, ADAMTS17, MAP4K4, ENSG00000261431, VSIG2, SLC5A3, NOP16, ZNF41, LINC02610, SNX13, RN7SL732P, DNASE1, PITPNA, GSK3B, DMGDH, SREK1IP1, LAMB2,
LCAT, AC100775.1, FRMD8, ENSG00000273537, AGK-DT, PRC1, ENSG00000279742, ABHD1, LMNB1-DT, THAP12, ENSG00000266036, SATB2-AS1, FSIP1, FLNC, PPP2R1A, SNX16, KRABD4, RAF1, LHFPL6, OSBPL8, DNAJB11, HAND2-AS1, ENSG00000229989, NUP54, ENSG00000258256,
ITGB1, AC068675.1, SEMA6B, WWC2-AS2, PAPSS2, SDAD1P1, PAQR9, NKAIN1, TXNRD1, UBOX5, BBS12, PLK3, AL157813.1, RFX3, PSME4, ENSG00000280890, TIGD5, C17orf113, GPR156, ENSG00000243347, AC117394.2, PDGFRB, MIR3684, LRIG1, APEX1,
RNU2-2, SYNM, ENSG00000227110, CMTM3, NIT2, LOC102724220, BTAF1, ENSG00000242337, WNK1, SPATA6, EFR3B, PRR7, MRPS30, LOC124904701, EZR-AS1, UQCRC2, PCDH10, STX6, ENSG00000258704, CYBRD1, ENSG00000279753, GUSBP1, ARMC2, FP565171.1, ENSG00000228350,
CHD8, TNPO2, SSU72, ENSG00000280129, PRR3, NAT9, CERS2, SERF2, SMIM26, H2BC26, ADCK2, RNF32-DT, PSMD9, B4GALNT4, FUT4, DDX50, ZNF808, CD248, RNU2-17P, GZF1, NEUROD4, ABCC6P2, CAPS2, AC008735.1, EIF2D,
PLAAT1, KCMF1, PLEKHH2, HPS4, SLCO1A2, SPRED3, SFXN4, ATL3, FRAS1, PTGES3L, HDDC3, ESRP2, AC005342.1, ICAM3, PTBP1, SLC2A3, ENSG00000251513, COG2, PYROXD1, GABRQ, KCNJ10, TBC1D2, BBS7, SVIL, IQCC,
SLC26A4, MIR190B, FZD8, MOSPD1, AVPI1, ENSG00000229407, TFDP2, DYNLT2B, TSEN54, ANXA6, ENSG00000283219, AC005606.2, RAD1, PPP1R14B-AS1, ENSG00000236200, SNRPG, IPO5, CCDC69, LRRC58, SRRM3, TMEM250, DYNLL2-DT, CTF1, RPL6, ZNF813,
KRT23, TOR1AIP1, MYH9, GAS6-DT, C8orf82, MIEF2, AC008875.1, LYSMD4, NR1H4, XK, CPSF4L, AC004471.1, UBE2V1, USP30, AL162274.1, TTLL3, MIF, PES1, YIPF7, HNRNPK, TTC7A, ZNF274, SFSWAP, GNMT, MRFAP1L2,
TRIM14, B4GALT4, MFNG, CEP350, FSCN3, ACER3, MUC1, BAG6, MIR186, SLC26A2, ENSG00000268858, VAMP3, PPP2R2A, AZI2, LIMS2, AC002128.2, ENSG00000265690, LINC01169, ENSG00000277502, KAZALD1-DT, IFITM10, RNF111, ENSG00000274086, CDC42SE2, AC005696.1,
TNRC6C, IFTAP, LRIG2-DT, DENND1A, TBL1XR1, ZNF551, AIM2, PARK7, TCP11L2, ARHGAP1, PTPN4, TMCC2, STK36, LRP8, AUH, SDR39U1, SERBP1, GNL3L, CHORDC1, Telomerase-vert, CDC20B, CPPED1, GP1BB, IFFO2, ENSG00000176700,
ROR1, DEGS1, ASXL1, TMEM123, ENSG00000263307, POR, KCNQ1OT1, MAFK, RAD54B, TYW1, RPS19BP1, ELMOD2, HNRNPA3, CDK2AP2, DSN1, NOL9, ERC1, PCGF3-AS1, ENSG00000204121, ARID1A, ENSG00000223509, FAUP4, ENSG00000272752, SHCBP1, UPRT,
AC106782.5, QTMAN, DTD2, CCRL2, ENSG00000267188, SYPL2, STIM1-AS1, ARHGAP45, RUMY1, OGFOD1, NEURL1B, PEX39, AC016027.1, ENSG00000266969, HBS1L, DNAJB2, ENSG00000228703, LRP4, ENSG00000279650, TMEM220-AS1, PTRHD1, MED6, SRSF8, PRXL2B, RMND5A,
TERF1, LMNTD2, BUD23, DUSP19, RN7SL296P, TMEM254, CYSRT1, KPNA6, PGM2L1, LIPG, RNU6-122P, TTF1, TBC1D19, NDEL1, KIF7, PRNP, PSIP1, AL162311.3, NIFK, SPATC1L, NPLOC4, TMEM39A, SPATA24, CENPS, ZCCHC14,
SPTBN4, DUSP5, DDX54, FAM151B-DT, ENSG00000248693, ENSG00000259357, C22orf15, IRF2, ZNF672, POLR3H, FTOP1, HIPK1, DOLK, CCDC59, ZFYVE1, MTRF1, EFHB, LNX2, TRIM47, MRPS34, NLE1, ZNRF3, RNASEK, ENSG00000226803, ABCC9,
EXTL1, NFYB, SHC4, DUSP15, SIPA1, HINFP, RTF1, SNORA75, RAD52, AC093152.1, ANAPC5, LRRC20, NIN, ENSG00000253720, RNU5E-6P, ZFP36L2, PTK7, NFKBIE, PDCD2, SPSB1, LRRC2, NAPA, RPRML, NUMA1, AL513314.1,
TRIQK, PECAM1, TMEM18, MGAT1, MIR6803, MAP3K4-AS1, IFT56, CPNE2, GPX7, ENSG00000180867, KIDINS220, LCP1, ZNF37BP, WDR97, CTH, TMEM68, AGER, UBE2C, RABGAP1L, SLC44A4, ZNF622, HDAC5, CEP97, ARMC5, USP33,
CCNA2, INPP5J, CISD2, CASTOR3P, KCTD20, FANCG, SPG21, RPH3AL, KSR2, GNPTAB, CARM1, CFAP418, MAF1, FCGR2A, TMEM255B, ENSG00000237753, ENSG00000254333, CORIN, SNCA, SEPTIN7, RNVU1-22, AC074212.1, ENSG00000255296, FBXL19-AS1, EEF1A1,
AIFM1, EEPD1, RPS6, AC021016.3, OSCAR, SLK, PDE7A, CAP1, PHF20, MAP4K3, DNAJC28, AP2B1, PHB1, SNRPF, COQ7, PLEKHB1, KCTD2, ENSG00000181741, SLC7A11, C1orf220, SOX12, AC008543.5, ENSG00000273291, BRAT1, AC007485.1,
PPP3CB-AS1, FAABTP, FAH, RAPGEF2, SCAMP3, ALDOC, MIA2, CD69, H1-10, MOCS1, SCAMP4, CTIF, TMTC2, PIP4P1, ENSG00000254779, MCMBP, AL162274.2, LAMB1, NUSAP1, SLC47A1, TICAM1, SSUH2, HP1BP3, GSPT1, THAP2,
PRPF3, CLDN11, MRPL33, PREB, LTV1, UBE2V1P4, CAMSAP2, TP53I3, THAP5, MFSD12, SNORD99, TRMO, CCNL2, CENPW, ENSG00000234832, TMEM158, IMPA2, NCOR2, NAPRT, B3GNT3, SNORD36B, CHIT1, ENSG00000234336, CDK7, ZNF721,
SLC4A11, ENSG00000262587, FGD1, SLC12A4, MIR3181, ENSG00000234233, SSBP3, ENSG00000259717, CRYZ, GDAP2, ENSG00000269110, FEM1B, UBE3C, ENSG00000233313, ZNF511-PRAP1, WWC3, TANGO6, DYRK3-AS1, ENO1, APOBEC3F, TFCP2L1, SMCHD1, MSLN, PSMG3-AS1, AC048341.2,
STAG3L4, SCARB1, MPST, AC097641.2, AL139384.2, METAP1D, AKAP2, MIR6508, PABIR3, PCK1, TBC1D22A, PDLIM5, UBQLN4, NPC1L1, TRIM67, ENSG00000188365, ZBTB34, PRH1-PRR4, TMEM192, R3HCC1, RN7SL832P, TBL1Y, UBE2J1, SLC16A7, ENSG00000282527,
ATXN7, KREMEN2, ENTREP3, CYP1A1, LIX1L, AL139123.1, BMI1, AC023509.3, LINC02432, AL606537.1, PLXNB1, POU2F1, ENSG00000260806, PTEN, DNAAF4, SEC62, MIR135A1, UBE3B, RPL21, AL354726.1, TSR2, ENSG00000226853, JRKL, LSR, BRME1,
AGO2, CZIB, NEK11, NPHP1, MIR5088, CEP192, IFT80, CD99, AL360012.1, ENSG00000245970, CCDC178, CFAP65-AS1, ZNF8-DT, ARMCX2, ZNF628, TRIM7, ENSG00000267591, RASA3, ACP6, MIR575, SNHG32, TCP11, NPFFR2, PRRT1B, SPMAP2L,
PPA2, MTM1, KLF4, SLC2A9, INTS13, RIF1, LOC102723566, ATOSA, TEX10, SMNDC1, TAF1B, PPP1R18, PDLIM2, CRIM1, STAM, PAAF1, ENSG00000282682, BICDL1, LRP3, CENPK, IRAK4, FYCO1, GAB1, RN7SL633P, TOB1-AS1,
CWF19L2, CHCHD2P1, RMC1, LINC01278, SIKE1, DDX10, AC078929.1, MTERF2, GPLD1, ABCB6, RTL8C, DNAJC14, TGIF1, LPAR2, HPD, NRG2, ZRANB3, LIN37, NIPSNAP3B, ILDR2, COMMD5, C11orf65, L2HGDH, AKIP1, ZNF623,
ENSG00000239985, CCT6B, CKAP2L, PER1, AL161668.1, TMEM42, CSK, LINC02028, AC011498.1, AL132712.1, DRG1, VGF, ADGRE3, PMS2, RAET1G, SLC4A8-AS1, SUMO3, EML2-AS1, PNMA1, AL365181.3, H2AC12, URB1, ZNF792, ZFAS1, RBFOX2,
LCOR, SPTBN1, ABCG2, BX284668.6, ATF5, RPL13A, LRIG3-DT, EIF4A2, ART4, AL445248.1, MUC12, AC016738.1, ALG1, BICRA, NAA30, ADAMTS16-DT, ZNF331, SNORD66, ZNF236, CENPB, MRRF, ZNF516-DT, LINC00491, ADGRE5, SMG9,
LMBRD2, PYM1, ENSG00000267239, ENSG00000227243, ENSG00000214559, IFITM3, DROSHA, LHPP, ENSG00000248763, RERG, GTF2A1, ZSCAN25, NCBP1, MRPS14, TINAGL1, TP53RK, ALAS1, CDC123, EIF2S2, EIF1AX, AC004832.4, VCX, ZNF638, HDIP1, AGO1,
ENSG00000236957, CBX8, CXADR, CDHR2, EVI5, SQOR, LINC02008, APOL2, PRELID1, PTHLH, LINC02846, PRSS12, ZNF561-AS1, IPMK, SLC25A22, CYP2T1P, AL354707.1, RNF225, H2AJ, Y_RNA, IFT70B, OTUD7B, PLEKHM3, FAM174A-DT, NAMPT-AS1,
SLC15A4, LMBR1, TMEM9B, ZNF223, LITATS1, TRIM23, NKAPP1, PIGG, VPS35L, FMO5, SP2, MTRFR, HOXB-AS4, NDUFA13, ALOX12B, AC016831.1, ALKBH7, ZNF878, SARAF, ZNF641, A2M, PRRG4, ZGRF1, ENSG00000224476, SNORD18A,
JAG2, SOD2, CHST6, MAP3K11, SNORA26, KMT2A, SCARNA17, WDR62, P3H3, TOP2A, MDP1, NME7, KLC2, TAB2, DONSON, GCLM, THEM4, FAU, AL160004.1, PTOV1-AS1, FBXL3, NUF2, PFKP, ZNF256, MAP3K21,
ZNF318, NSMF, RNU2-4P, SMYD2, GALNTL6, ZNF786, UPF2, MAG, TUBA3D, SLBP, BAK1, INTS4, CELF6, NRBP2, MACIR, ENSG00000169084, AC097532.2, HAUS2, FAAP24, ENSG00000272721, MTX1, ABLIM3, LYRM4, MTF1, PPTC7,
CSGALNACT2-DT, PPIA, SLC4A7, CASP3, FIS1, SESN3, MIR200B, TAF8, ARAP2, SGMS1, PIK3CD, UBE2I-AS1, HBG2, PDXP-DT, TELO2, NUP160, KANK2, GTPBP4, CNGA4, CYP4F2, SLC25A36, DCBLD2, TXNDC2, RORA-AS1, DPP3,
F2RL1, ENSG00000268061, PSRC1, LIPA, Z92544.2, VMA21, MAP3K8, B4GALT5, AC024575.1, SMARCD2, ADD2, NFRKB, MRPL1, KIF3B, TRIM17, ENSG00000280331, ORC4, AL591178.1, AL109945.1, MFHAS1, ENSG00000268957, NOP58, PAFAH1B2, NDUFA6, CSRP2,
EFCAB14, TSG101, PSMA6, GPR3, TVP23C-CDRT4, NPRL3, TMBIM6, RNF182, DYNC2I2, AC007216.2, ENSG00000142539, ATRAID, MRTFA, DLD, LENG8, POLA1, OXCT1, AKAP12, ENSG00000280571, AC211476.2, ENSG00000272459, ZNF799, YRDC, MYO1B-AS1, FAM199X,
ITGB5, UFD1, MIR4520-2, NSUN3, ENSG00000261071, ENSG00000258653, ENSG00000229291, AL451007.2, PFKFB4, MSI2, AC097639.1, TM4SF19, ZNF12, NRGN, MIR6859-1, ZNF571-AS1, SETBP1, CXXC5, PIF1, NUDT16-DT, NIBAN2, AF067845.5, BTBD1, WHR1, PUM3,
PPM1F, OPLAH, EEF1AKMT3, ZNF674, SLC5A4-AS1, ERICH1, ZC2HC1A, SDHAP1, PABPC4, MRPS11, NUP37, TSPEAR-AS1, RPS23, INIP, PBX4, ENSG00000275756, LOC102724135, MPDU1, KLF1, STIM2-AS1, SPRYD3, SMIM10L1, MARF1, CEP20, CFAP36,
HSD17B7, USP18, SPART, ENSG00000228737, ANAPC4, OTX1, SCG3, ZBTB11-AS1, OAS2, CKAP5, H2AZ1, TFB2M, ZNF564, TM2D2, B9D2, DGKD, AC106028.4, PKIG, DDX47, ZBTB33, ENSG00000271714, SANBR, AC022613.2, FKBP1B, RCBTB1,
ENSG00000267396, ARIH2, USP49, ZNF747-DT, SRD5A3, GMFG, NDUFS6, PRDM1, PHF1, COA6-AS1, RAB3GAP1, ELFN1-AS1, TIMCC, TMED9, RAB3IL1, RSRP1, MLNR, ZSCAN12, ENSG00000215447, RPL27, AK6, ENSG00000236677, NUDCD1, ZC3H10, INKA2-AS1,
ENSG00000271443, LSM12, RRP36, SLC22A7, PTMA, WEE2-AS1, NDUFB6, H2BC5, RNF123, SNORA17B, CCZ1P1, TIPRL, LINC01003, DOCK4, SMPD4P1, IFT46, ATP2A1-AS1, AC099786.3, PHYH, CALM1, FOXA2, FES, GLUD2, POT1, ENSG00000255136,
DIAPH2, SH3RF1, FAM3A, ENSG00000144785, TMED2, TMEM209, ZSCAN5A-AS1, RNF24, FIGNL1, RAD51C, ENSG00000254762, AL355472.2, HOXC-AS1, CHML, SNORD25, AC010333.3, ABHD14B, ENSG00000255326, ZNF449, SLC25A30, UBL4A, PRORSD1P, ATL2, RAB2A, CRADD,
FDXR, MROH6, CSE1L-DT, BEND3, AC117383.1, AC022167.2, UBA6, SEC14L5, MIA3, ABCD1, LOC100505942, SNHG16, ZNF14, ENSG00000280671, MRPL43, SLC20A2, ENSG00000229388, LOC105274304, ENSG00000236514, WDR13, ENSG00000276302, AL353708.1, ENSG00000259753, MRPL37, NLRC5,
RBP4, TMEM105, POLB, ALG10, ALKBH1, PTRH2, MRPL58, PMM1, TMEM231, MRM2, LINC00847, ZNF121, BRDT, CARHSP1-DT, CTBS, YJU2B, APOBEC3D, NMRAL1, PELP1, PPP1R12B, SNHG15, ENSG00000258813, AC145124.1, CDKN1B, AC016257.1,
MIR574, OSBPL3, B4GALT2, AC246785.3, SNX6, CUL4A, LOC100419928, ENSG00000279198, MYO1F, NCOA4, GTPBP3, LOC645967, ZNF74, DVL3, ATP8B4, ZFAND5, F2R, ZBTB49, MAP3K9, ZBED3, NR2E1, AC040977.1, GLUL, PTPRU, AMDHD1,
ZNF782, KDM5D, PAIP1, SYNGAP1, PARVA, HAX1, AL356488.2, TMEM94, ENSG00000253882, SAP18, ENSG00000229036, PALS1, RTN4RL1-AS1, BCL6B, PLIN5, DOT1L, ANKDD1B, ZNF420, GDI2, PLEKHG4, ZBTB45, SLC25A21, ENSG00000281010, AC084018.2, ADAM15,
ENSG00000274798, YWHAQ, ARSG, UVSSA, SLC9A2, TTC36-AS1, NAT14, FUT8, PATZ1, PAX8, HMBS, NCSTN, TMPOP2, ME2, SH3PXD2A-AS1, P2RX7, ENSG00000278773, TMC8, RPL28, RASGRP1, CCDC163, PPME1, DICER1-AS1, PTPN1, PHKA2,
LINC01011, LTBP3, MALAT1, ITIH5, AL034428.1, ZFPM2, AC068888.2, LINC02281, H4C3, ADO, MIR9-1HG, TBC1D31, ZNF37A, SVBP, GTPBP6, ENSG00000245468, BBS1, LINS1, MED30, RUFY1, MIR34B, EIF3A, AC023790.2, AC026726.1, P4HA3,
ZNF77, TMEM33, EXOSC9, KAT14, RNA5SP237, GPN2, COPRS, TSR3, CDK5R1, RUSF1, GFPT2, ENSG00000260526, PMPCB, LRWD1, PAX6, STEEP1, GPR137C, ENSG00000263709, MIR3190, PDCD11, RCC1, BBS2, STK25, ZNF503-AS2, SLC7A5,
CHD4, SLC27A1, MTDH, MRPL45, AC134043.2, PALLD, KIAA1549, DPY19L3, NOS1AP, PNO1, HMGXB3, LINC01629, NBN, ENSG00000233509, NONO, AL158152.2, ENSG00000277782, SLC38A2-AS1, ZNF691-DT, LINC02798, RFPL4B, ZNF335, ATP6V1G2, AGBL4-AS1, ENSG00000257718,
CLEC2D, AC079174.1, EIF3L, LOC101929536, PPP1R13L, E2F2, ENSG00000233854, GCK, SDHAF3, ENSG00000252787, AC008440.3, MGST3, ANAPC16, ENSG00000259425, HLA-A, TSPAN7, PCBP1-AS1, TTLL9, LOC101927572, CROT, TMEM150C, UBE2D2, ENSG00000225905, CNIH4, ACVR2B-AS1,
SMPD3, FOSL1, EVPL, GOT2, NSMCE3, PSMB8-AS1, ZC3H11A, SPAG9, KDELR2, TIFA, CCDC82, ZEB2-AS1, SUSD2, GSK3A, ENSG00000267001, SH3BP5L, LPIN2, HNRNPM, BTF3, ZNF263, COPS3, USP11, TRPM2, SLC25A52, METTL22,
LOC101926907, TLE5, TIGD6, AC108134.2, ZNF341-AS1, UBE2L3, TOR4A, ADHFE1, OSBPL11, DNAJB5, ATP13A3, NIPAL2, NUDT5, CASZ1, SH3BGRL, ADAT3, LRATD1, PAQR9-AS1, EXOC3L2, AL138963.4, SEPTIN8, OAS3, GLDC, HECTD4, TTC38,
FAM24B, NAV2, VPS45, LZTS3, POU4F1, CCR3, PIN4, CYB5R2, MSH3, ENSG00000248275, PRR12, UBE2V2, FABP1, GPR37, MRPL12, SEC24A, CYREN, HSD17B10, C3orf80, SMARCC1, MIOS, ENSG00000269939, DNPEP-AS1, IFT122, ACTN4,
GUSBP11, TLX1, UNKL-AS1, ENSG00000262539, SBDSP1, ENSG00000260735, ENSG00000235910, ENSG00000260803, SLC36A1, AC005329.3, ENSG00000171714, NELFB, WDR35-DT, AC073957.1, PIAS3, CYCS, FAHD2A, RNMT, NDUFC2, MAT2A, MPZL1, IGFBP4, CLDN16, LYST, H4C1,
ADCY6, ZNF660, PNN, RPS20P17, IL1R1, E4F1, TUT1, CBX4, ENSG00000272741, TASOR, CASP2, DCLRE1B, EPHB3, ENSG00000278013, TNFSF12, MIR4779, ENSG00000230555, ENSG00000255073, DDIAS, KDM4A, ARPIN-AP3S2, PNPLA6, ZNF711, KDM6A, PLBD1-AS1,
POLE3, HEY1, HMX2, CLDN15, KDM1B, ENSG00000233797, CD19, IWS1, AC125494.3, DISC1, TIMM22, LOC124904039, EEF2KMT, ENSG00000275630, ENSG00000224043, GRM2, KATNBL1, H4C12, ECE1, ENSG00000253320, PPP1R3C, CDC27, STEAP2, TMEM184C, TWF2-DT,
FAM120A, ENSG00000225774, DIO1, PCIF1, SNORA66, BOLA3, ZBTB10, SCARNA2, ZNF75A, HHAT, CAV2-DT, TFPI, UNC79, LSM14A, LURAP1, MFAP1, USP14, SMIM14-DT, SMDT1, MPV17, NHSL3, RMI2, CASC2, PPP1R3G, ZNF692,
PYCR3, KCNG3, PLXND1, LOC730098, ICAM5, URM1, ALDH2, MRPS21, TRIM6-TRIM34, TMEM126B, TCF7L2, LYPD5, ST6GALNAC1, ENSG00000239445, C1orf167, ASPNAT, AXDND1, DDR1, AC027682.6, DNAL4, LINC01022, BHLHA15, KPNA1, GET4, ARRDC3,
NUTM2A-AS1, VPS28, ENSG00000137843, EFTUD2, WAS, LPXN, MAVS, ZNF84, SMG1P5, ZNF75D, TEC, AKR7A2, KCNB1, CPB2-AS1, RPGRIP1, ENSG00000203804, UTP15, NT5C3B, FO704657.1, RPL21P122, SP3, ENSG00000280277, M6PR, AL136309.4, UBXN1,
RASGEF1C, ENSG00000224418, POLR2I, ATXN2-AS, LARP1, PRKAR2A-AS1, SORBS3, SNORD20, ZFY, SH3KBP1, AC012676.1, ST3GAL2, TMEM198B, POFUT4, PCID2, RNF41, AC021134.1, MIR34C, SLC18B1, KLC1, DEAF1, DSCAML1, DHDDS, MON1A, ARMC7,
HCFC2, SLC4A2, RUSC1, PRR13, EFEMP2, DTYMK, SHARPIN, GPR160, FAM86EP, AEBP2, PPM1D, STMN3, CEP170B, OSGEP, EFHD2, SKIC3, ARID1B, MIB1, KDF1, ZNF33A, SRCAP-AS1, STARD7, AP005329.3, MTMR3, ENSG00000231513,
TULP3, ENSG00000248101, FNTB, ZNF713, KSR1, TMEM184B, RNASEK-C17orf49, FAM86HP, SMURF2, SEMA6A-AS2, PLS3, NOMO2, RBM5, C8orf88, TXNL4A, MAP1S, BUB3, TTC12-DT, CCDC90B, RPP38-DT, SLC27A2, METTL2B, ABHD14A, BLOC1S6, ENSG00000266904,
URGCP, NAPG, RAPH1, CLDN23, ENSG00000267174, ENSG00000266101, TOB1, ENSG00000277583, ENSG00000269590, DENND4A, DAZAP2, PSMD14-DT, HSPA12A, ENSG00000240050, LSM6, SP9, SRRT, MFSD6, CCDC24, FCHSD1, HABP4, PARL, LINC01056, ENSG00000203441, MED15,
ENSG00000274322, PHACTR2, FBXL22, ZNF225-AS1, ENSG00000264575, LOC124902769, AC026471.4, PCDHB2, AL157871.2, MAPKAPK5, ARID5A, STK10, RRM1, GDA, MRPL9, UBE2G1, NSUN5P1, PTPRN2, H2AC21, ASPM, KIF1C, TMEM39B, ZNF805, PIGN, DIS3L-AS1,
CRAMP1, ENSG00000261423, OSBPL6, LINC01524, GOLGB1, RNU6-951P, TEX38, AC009120.2, HNRNPDL, ANXA7, LNCATV, BMPR2, NRSN2-AS1, WDR18, TFG, DCAF1, FANCM, ENSG00000256206, ENSG00000259461, TCFL5, SRPK2, LINC02749, DOHH, EFHD1, ENSG00000172974,
STAG3L1, ZNF768, ENSG00000276107, LOC105375826, LOC105373888, ZNF827, GPR137, TIMM9, ENSG00000278952, AC005379.1, ENSG00000254518, ENSG00000249673, KRCC1, FAM133B, JPX, NFE4, AQP11, NHERF1, NR1D1, GLE1, DNAI4, SLC49A4, DDX60L, THBS3, NCOR1,
PLPP7, XPOT, SLC35A3, ENSG00000227910, PCP2, AL023803.3, ZKSCAN3, FRZB, CBX2, SCN8A, OSGIN1, POLR2L, AC009107.1, ENSG00000279692, HCG18, KIF5A, MBL2, LOC100130612, DAB2IP, GRN, AL133396.2, C9orf85, RAD23A, DGKZ, ENSG00000244513,
SAYSD1, CELSR2, AL442128.2, ENSG00000214999, SELPLG, KATNB1, SSBP4, DUSP16, IGFBP6, PSMC3, SH2D3C, IKZF3, TBC1D32, TMCO4, PIP4K2B, PGM1, ABHD16A, RAB11B, ATG14, ENSG00000269403, RGS10, ENSG00000280035, LOC115308161, RPS19, MIR141,
JMY, USP46, AC022154.1, AL355490.2, ENSG00000227036, SCN4B, BBS10, ERP44, RRN3P3, EIF5A2, FTCD, LOC124900375, PLA2G2A, HLA-V, ENSG00000249650, ZCCHC18, ENSG00000200084, EHMT2-AS1, LRRC37A3, MDM4, PPFIA1, BCL3, NPSR1-AS1, EMC10, ADAT2,
SACK1D, VDAC2, FKBP15, LRRC8D, FBXW11, HOXA6, AC015813.4, ENSG00000276100, CCNO-DT, GNAI2, ZBTB21, ENSG00000259066, ENSG00000178882, SGSM1, RAB21, PRXL2C, TDRD3, MIIP, TRIM33, QTGAL, AFMID, BMAL1, RBMX2, CCDC7, ENSG00000237530,
AL023806.1, ENSG00000267179, VPS9D1, PDXDC1, NALF2, CUL2, SPSB3, RSRC2, SMG1, ZFPL1, AL162171.1, UMAD1, SRI, ZC3HAV1, CAPZB, EXT2, CIAO1, RBM38, ENSG00000266978, ENSG00000229970, STX12, TGDS, AL445685.1, ENSG00000229325, MEIS1,
TRAF6, ENSG00000231856, SEC22B, CHST15, AC018926.2, ENSG00000279590, SNORD14D, MAFG-AS1, ENSG00000264668, SNORA3A, IL1RAP, FLI1, SNRPD2, ENSG00000259699, FLNC-AS1, ITPR3, ENSG00000283182, INTS4P1, MDN1, PPP1R14A, PDIA4, EML6, TMEM169, SDCCAG8, MYBL2,
KCND1, SEMA3A, ATP5PB, UXS1, MAPKAPK3, ENSG00000232265, SLC25A37, CADM1, NKAIN4, BBS5, TPM4, AC073896.4, CYP4F12, INO80B-WBP1, SNORD105, MKRN3, ENSG00000243501, ADCY3, SETDB1, RBSN, EPB41L1, ENSG00000230914, PPP3CC, FBN3, RBM14,
MTSS1, PSMD13, SELENON, ENSG00000063587, PWP1, TAX1BP3, AGBL2, KCTD7, LINC00656, RPL17, ENSG00000267570, A1BG-AS1, RASA2, HSPH1, RPSA, BRD8, PVR, ARHGDIA, VASH2, C12orf60, TRAPPC2, ENSG00000272916, RNF38, ENSG00000238279, AC092118.2,
ENSG00000272888, PPIE, LOC124900469, STIMATE-MUSTN1, DIMT1, UBIAD1, ENSG00000279257, DCAF8, C19orf25, ENSG00000225407, CCNK, ZHX1, AC005606.1, STRADA, RNU6-781P, FBXO34-AS1, RCSD1, IL15RA, MITD1, AC005229.4, CDC37, ESCO2, ENSG00000214369, AC078909.1
